Disease: Cicatrix
Species: Homo sapiens
Database: Rat Genome Database disease ontology annotations
Description: The fibrous tissue that replaces normal tissue during the process of WOUND HEALING.
Identifier: DOID:9004739
Synonyms: Cicatrization; Scar; Scarring; Scars
Parent terms: is a Fibrosis
Child terms with annotated genes: Keloid (43); Hypertrophic Cicatrix (5); Tissue Adhesions (7)
Evidence codes: IAGP association of genotype and phenotype; ISO sequence orthology

Genes annotated directly (5):
- MIR494 (microRNA 494): ameliorates, ISO PMID:31069607
- MMP9 (matrix metallopeptidase 9): treatment, ISO PMID:23076999
- PHIP (PHIP subunit of CUL4-Ring ligase complex): IAGP from ClinVar PMID:25741868
- SMAD4 (SMAD family member 4): treatment, ISO PMID:21255090
- COL7A1 (collagen type VII alpha 1 chain): IAGP from ClinVar PMID:12787275; IAGP from ClinVar PMID:16971478; IAGP from ClinVar PMID:19344236

Further genes annotated to more specific terms (54):
ACTRT2, AGPAT5, ALB, ARHGDIA, ASAH1, ASPN, CAPG, CCL5, CLIC1, COL1A1, COL3A1, COL5A1, COL5A2, COL6A1, CRABP1, CYP19A1, DDR2, EGR1, EIF5A, EZH2, FGG, FLNA, FOXL2, FTH1, FTL,
HBD, HES1, IL17F, KMT2A, LGALS1, MIF, MYDGF, MYL6B, NEDD4, NOTCH1, NOTCH4, PDGFRB, PFN1, PRDX1, PRDX2, RAN, S100A10, S100A4, S100A8, S100A9, SDHA, SERPINB5, SERPINE1, SERPINF1, SFN,
SMAD3, TAGLN, TPM1, TPSB2
